# regulation of androgen receptor signaling pathway

Organism: Homo sapiens
Source: Gene Ontology annotations
Aspect: biological process
Evidence codes: IBA biological aspect of ancestor; IDA direct assay; IMP mutant phenotype; TAS traceable author statement

Any process that modulates the rate, frequency, or extent of the androgen receptor signaling pathway.

Genes annotated directly (14):
- KDM1A (lysine demethylase 1A): involved in, TAS
- KDM5D (lysine demethylase 5D): involved in, IMP PMID:27185910
- PKN1 (protein kinase N1): involved in, TAS
- EP300 (EP300 lysine acetyltransferase): involved in, IDA PMID:18487222
- KDM4C (lysine demethylase 4C): involved in, TAS
- RNF14 (ring finger protein 14): involved in, IDA PMID:19345326
- TRIM68 (tripartite motif containing 68): involved in, IDA PMID:18451177
- DDX5 (DEAD-box helicase 5): involved in, IMP PMID:18829551
- HDAC6 (histone deacetylase 6): involved in, TAS PMID:18852123
- USP26 (ubiquitin specific peptidase 26): involved in, IMP PMID:20501646
- PARK7 (Parkinsonism associated deglycase): involved in, IDA PMID:11477070
- PRMT2 (protein arginine methyltransferase 2): involved in, IDA PMID:17587566
- SAFB2 (scaffold attachment factor B2): involved in, IBA
- RNF6 (ring finger protein 6): involved in, IMP PMID:19345326

Further genes annotated to more specific terms (17):
- DAB2 (DAB adaptor protein 2)
- FOXH1 (forkhead box H1)
- FOXP1 (forkhead box P1)
- HDAC1 (histone deacetylase 1)
- HEYL (hes related family bHLH transcription factor with YRPW motif like)
- NCOR1 (nuclear receptor corepressor 1)
- NCOR2 (nuclear receptor corepressor 2)
- NODAL (nodal growth differentiation factor)
- PHB1 (prohibitin 1)
- PIAS2 (protein inhibitor of activated STAT 2)
- SFRP1 (secreted frizzled related protein 1)
- SIRT1 (sirtuin 1)
- SMARCA4 (SWI/SNF related BAF chromatin remodeling complex subunit ATPase 4)
- TAF1 (TATA-box binding protein associated factor 1)
- TCF21 (transcription factor 21)
- TCF7L2 (transcription factor 7 like 2)
- ZBTB7A (zinc finger and BTB domain containing 7A)

Identifier: GO:0060765
Synonyms: regulation of androgen receptor signalling pathway
Parent terms: is a regulation of intracellular steroid hormone receptor signaling pathway
Regulates: regulates androgen receptor signaling pathway
Child terms with annotated genes: negative regulation of androgen receptor signaling pathway (16); positive regulation of androgen receptor signaling pathway (1)
